keratin filament binding
Bos taurus, Gene Ontology annotations

Binding to a keratin filament, an intermediate filament composed of acidic and basic keratins (types I and II), typically expressed in epithelial cells.

Identifier: GO:1990254
Parent terms: is a intermediate filament binding
Aspect: molecular function
Evidence codes: IBA biological aspect of ancestor; IEA electronic annotation

Genes annotated directly (2):
- EPPK1 (epiplakin 1): enables, IBA
- SACK1H (scaffolding CK1 anchoring protein H): enables, IBA; IEA

Genes annotated directly: enables, IEA (4):
- KRT14 (keratin 14)
- VIM (vimentin)
- KRT74 (keratin 74)
- SIRT1 (sirtuin 1)
